# positive regulation of ribosome biogenesis

Organism: Schizosaccharomyces pombe
Source: Gene Ontology annotations
Aspect: biological process
Evidence codes: IMP mutant phenotype

Any process that increases the rate, frequency or extent of ribosome biogenesis. Ribosome biogenesis is the cellular process that results in the biosynthesis of constituent macromolecules, assembly, and arrangement of constituent parts of ribosome subunits.

Genes annotated directly (2):
- ifh1 (TOR signaling pathway transcriptional corepressor Ifh1): involved in, IMP PMID:38051102
- sfp1 (transcription factor Sfp1): involved in, IMP PMID:38051102

Identifier: GO:0090070
Parent terms: is a positive regulation of cellular component biogenesis; is a regulation of ribosome biogenesis
Regulates: positively regulates ribosome biogenesis
